GO term: I-kappaB phosphorylation
Species: Rattus norvegicus
Database: Gene Ontology annotations
Description: The process of introducing a phosphate group into an inhibitor of kappa B (I-kappaB) protein. Phosphorylation of I-kappaB targets I-kappaB for ubiquitination and proteasomal degradation, thus releasing bound NF-kappaB dimers, which can translocate to the nucleus to bind DNA and regulate transcription.
Identifier: GO:0007252
Synonyms: IkappaB phosphorylation; IKB phosphorylation; inhibitor of kappaB phosphorylation; inhibitor of NF-kappaB phosphorylation
Parent terms: is a protein phosphorylation; part of canonical NF-kappaB signal transduction
Aspect: biological process
Evidence codes: ISS sequence or structural similarity

Genes annotated directly (1):
- Map3k7 (mitogen activated protein kinase kinase kinase 7): involved in, ISS
